Organism: Homo sapiens
Source: Harmonizome dataset TargetScan Predicted Nonconserved microRNA Targets
Set type: microRNA
Association: target gene-microRNA associations predicted using nonconserved miRNA seed sequences
Measurement: association by computational motif search

Genes (605):
ERCC8, KRTAP6-3, CLEC2B, LCE1C, RGS22, ZNF398, RNF213, NCOA4, MBD1, NEXMIF, COX11, CYP2B6, SLC66A3, FUNDC1, ARF4, NEK7, API5, PTGS2, TMC7, TP53TG3, CASP1, ZNF254, ESYT3, C11orf97, KIAA1549L,
ARPC5L, CYTIP, UBFD1, DUXA, SLC25A31, INVS, GASK1A, MYSM1, HBG1, JOSD2, PAIP2B, TP53TG3B, GSDME, ZBTB1, SEC31A, HDIP1, UBR2, FGFBP1, RBM34, MED23, LYAR, SCP2, LMO4, VPS33A, MVB12B,
MXRA7, DNM3, SEMA3C, TMC8, RNF180, HYAL1, ZNF112, GGA3, GPR85, IL19, VSIG4, VASH1, BNIP3, ADSS2, GOT2, ESCO1, GSG1, SACK1A, MALL, NCOR1, RNF145, RAB8A, RIOK2, CNST, MANSC1,
KIF12, TMED7-TICAM2, CYYR1, CEP44, LRGUK, SLC19A3, SLFN11, CSTF1, ZCCHC7, DDX6, SLFN13, ECHS1, MUM1, ZNF561, CAB39L, UQCRC1, USP37, VNN1, IL10RA, TICAM2, MKRN3, LCT, ABR, U2SURP, TFF3,
VRTN, SARS1, ELOVL4, FGFR2, KCNE5, SLC25A4, DMRT2, OTUD4, CORO1C, MSMP, REG1A, TBX19, MYO19, PLD5, HSCB, CHST7, CHD7, NIT1, SLC22A23, STARD8, ANKRD26, YLPM1, METTL16, CCZ1B, CCZ1,
ZSCAN31, NRCAM, HS6ST3, LILRA4, MLPH, CIT, HCAR2, HCAR3, CD300LD-AS1, SP100, PDPN, MFAP4, IRF4, HIP1, RAB21, HEY2, XDH, ZNF22, GHITM, CDCA4, APOBEC4, DLC1, CPT1B, ZNF154, NPC2,
PDLIM5, TPPP, PRSS45P, ZBED2, PCARE, UNC13C, NAA30, PI4K2B, NPAS2, RNF2, MKNK1, LGI2, LRP2, CFHR5, LPIN2, FAM167B, PDE4C, LPAR5, PRKAR2A, QSER1, EVI5L, PADI2, ARHGEF11, NCKAP5, TTC28,
SMARCAD1, LAMP3, GIPC1, PSME4, PDE3B, AKAP7, LGI3, ITM2B, MTTP, SCYL2, LMO3, PRDM9, FAM162A, COPS7B, MTCP1, UBXN8, ARHGAP25, NSUN3, KAT2B, MIEF2, MCTP2, CTSO, GOLT1B, IL1RN, MKS1,
LRP1B, DCDC1, SMIM5, ENTREP1, CNTNAP3, RUNDC3B, FBXO3, CNTNAP3B, DCAF16, ZNF716, JOSD1, IRX5, MKX, FBXL2, PEX19, FLT4, GRPEL1, CMTM4, PTPRF, MRPL48, IL36R, CANX, NTSR2, PRKG1, TMEM154,
PPA2, GPM6B, AHI1, TEX101, MKRN1, ZNF474, TRMT11, SYNC, STX17, CAPN10, CIMAP1A, LAPTM5, BANP, PIGG, TTC7A, XIAP, TTC19, FKBP1A, CHAD, FMOD, MTRR, ELP3, CD59, PHC3, TRIM37,
CNPY2, KRTAP5-4, DPAGT1, EXOC4, SMAP2, ZNF772, DTX1, MAP3K8, ZNF449, DICER1, CDK17, TYSND1, IL2RA, GPIHBP1, ZNF493, MSI2, STARD7, PIP, ST3GAL5, POR, SURF6, DUSP14, SFTPA2, ZNF552, GOLGA6L10,
TMEM181, ZNF280D, TRIM29, PDE6H, ZC3HAV1L, ASNSD1, TYR, RASL12, SPART, ISM2, RASA1, C11orf86, PPA1, CTDSPL, MBOAT4, ZNF486, ATP6V0A2, DPH3, GOLGA6L9, METTL15, CPD, IGF2BP3, PLS1, TOMM34, NEUROD4,
CMBL, TFRC, ARHGEF35, CIITA, KCNQ3, CD24, LY75-CD302, AP1G1, ZNF197, MARCHF7, CCDC141, RPS27L, ZFP28, TTC14, SACM1L, MERTK, ST8SIA2, PWWP2A, MTMR4, CCDC59, COL6A6, SLC25A21, TCF15, OAS3, CD302,
AAK1, PRR5L, SLITRK6, KCNK1, TANK, DPT, ANKRD40, DORIP1, RASSF6, IL20RA, ID4, RIMS1, PPFIA2, LYPLA1, RWDD4, FAM50B, KBTBD13, CLDN18, METTL4, PCCA, EIF2B5, LORICRIN, CCDC88C, DDX47, CDKN2B,
AWAT2, TSPAN6, NCF2, ERI1, PPP1R42, TRIM32, CYB5B, PLEC, RSBN1L, GNGT2, ITPKC, CCNDBP1, KCNK2, SLAIN2, H2AP, OPA1, LUC7L, HOOK1, EFCAB5, HAND1, CCDC71L, ENC1, TMEM167A, KRT1, ADAMTS19,
HS3ST2, ZNF382, ENDOD1, VSTM4, RFC3, N4BP2L2, BCL2L14, CPN2, RAB11FIP4, FYB1, RHOB, ENDOV, MS4A2, RSAD2, CSNK1G3, INSM2, SYN2, SFTPB, ODAD4, TAF5, RNF220, FHIT, PPFIBP1, RNF150, SIL1,
ZRANB2, IFT54, NAA60, DAG1, WASF3, ARFGEF3, CDC23, FGF2, ZSCAN29, SEMA4D, IST1, CCNB1, DRC9, CYP24A1, AREL1, USP10, FDXR, CEACAM8, ADRB1, BAHCC1, ITM2C, DCAF4, SHCBP1, UTRN, USP11,
NRBP2, TAL1, GDF5, IGSF11, DISC1, ACTN1, SLC35E2B, PAQR5, TRMT1L, FCMR, FCRLA, NAP1L4, MAL, ZNF417, POLD3, SPIB, MTMR11, TAMALIN, SHOC2, PPIL6, DPY19L4, GRAMD1C, FARP1, SPTBN2, MAGEH1,
HCN1, GTF2H5, TMEM18, CH25H, KCNMB4, ACTR2, CA12, FOXL2NB, PPP1R3D, MVD, CNOT6L, CRYAA, CFAP73, TRUB1, NRG4, TOGARAM1, GABRA4, SGCA, ARL6IP1, LRPPRC, SLC35E2A, SNRNP70, IGLON5, DNAJA3, ZFYVE27,
HSDL2, TMED6, LAPTM4B, ARL4A, AMMECR1L, ZNF667, KCNJ3, POC1B-GALNT4, RHOJ, ICOS, SAMD11, ZNF529, SLC30A7, ALDH3A1, BET1, CFAP20, BATF3, TLE3, ATG7, CFH, TIPIN, CHRNA6, CHRNA1, PATL1, PDIK1L,
CCL4, CCDC179, PHF2, C10orf105, CAVIN2, CCDC14, INO80C, SCN3B, KSR1, NRN1, ZBTB5, GALNT4, GOLGA7, RNFT2, RPRD1B, ODAD1, STK3, HMBOX1, NCAPG, SLC44A5, NVL, GSAP, OPN3, TRIAP1, NAV2,
DTL, PRMT2IP, OR2W5, DCXR, SEC31B, DYNLT5, NSMCE3, OR12D3, SYTL2, TNFAIP8, NBPF11, PYGO2, ZKSCAN3, INTS6, TESMIN, ITIH5, ARIH1, NBPF15, ZNF501, OGDH, CAPRIN1, CELF1, PKD1L2, HPN, TSPOAP1,
RGS20, SLC23A3, CHP1, PLEKHB1, ERCC6, CAPNS2, AGBL4, SLC28A1, CLINT1, NCOA3, NOS3, MMP16, YOD1, NHLH2, GGACT, UHMK1, WDR33, EPB41, MMGT1, GRAMD2A, DKK2, RMI2, UBE2R2, GJA5, IPO13,
ARMH4, MARCHF6, NELFCD, CALHM3, YTHDC1, ZNF473, WSCD1, RMDN1, FUNDC2, ZNF654, RTN4RL1, LIG1, PARD6G, RAB3IP, PTER, SLC35B2, ESR2, TYK2, DAP, TTC33, PPP2R2B, TSPYL1, ATP8B4, CCL4L1, CCL4L2,
HEBP2, DOCK1, SCNN1A, MLXIPL, KDM4E

Set: hsa-miR-922
microRNA 922. microRNAs (miRNAs) are short (20-24 nt) non-coding RNAs that are involved in post-transcriptional regulation of gene expression in multicellular organisms by affecting both the stability and translation of mRNAs. miRNAs are transcribed by RNA polymerase II as part of capped and polyadenylated primary transcripts (pri-miRNAs) that can be either protein-coding or non-coding. The primary transcript is cleaved by the Drosha ribonuclease III enzyme to produce an approximately 70-nt stem-loop precursor miRNA (pre-miRNA), which is further cleaved by the cytoplasmic Dicer ribonuclease to generate the mature miRNA and antisense miRNA star (miRNA*) products. The mature miRNA is incorporated into a RNA-induced silencing complex (RISC), which recognizes target mRNAs through imperfect base pairing with the miRNA and most commonly results in translational inhibition or destabilization of the target mRNA. The RefSeq represents the predicted microRNA stem-loop. [provided by RefSeq, Sep 2009] (NCBI Entrez Gene Database, 100126321)
Link: http://www.targetscan.org/cgi-bin/targetscan/vert_70/targetscan.cgi?mirg=hsa-miR-922
